Organism: Homo sapiens
Source: Enrichr library Rummagene kinases
Set type: gene sets mined from supplementary tables of open-access papers
Resource: https://rummagene.com/

Genes (21):
- ADCY3 (adenylate cyclase 3)
- ASXL2 (ASXL transcriptional regulator 2)
- ATAD2B (ATPase family AAA domain containing 2B)
- CENPO (centromere protein O)
- DNAJC27 (DnaJ heat shock protein family (Hsp40) member C27)
- DNMT3A (DNA methyltransferase 3 alpha)
- DTNB (dystrobrevin beta)
- EFR3B (EFR3 homolog B)
- FAM228A (family with sequence similarity 228 member A)
- FKBP1B (FKBP prolyl isomerase 1B)
- ITSN2 (intersectin 2)
- KIF3C (kinesin family member 3C)
- MFSD2B (MFSD2 lysolipid transporter B, sphingolipid)
- NCOA1 (nuclear receptor coactivator 1)
- PFN4 (profilin family member 4)
- POMC (proopiomelanocortin)
- PTRHD1 (peptidyl-tRNA hydrolase domain containing 1)
- RAB10 (RAB10, member RAS oncogene family)
- SF3B6 (splicing factor 3b subunit 6)
- UBXN2A (UBX domain protein 2A)
- WDCP (WD repeat and coiled coil containing)

Set: PMC5189935-pmed.1002201.s013.xlsx-HR HER2- Deletion-2P23 3 ERBB2
Study: PMC5189935
